GO term: cellular response to manganese ion
Species: Gallus gallus
Database: Gene Ontology annotations
Description: Any process that results in a change in state or activity of a cell (in terms of movement, secretion, enzyme production, gene expression, etc.) as a result of a manganese ion stimulus.
Identifier: GO:0071287
Synonyms: cellular response to manganese
Parent terms: is a response to manganese ion; is a cellular response to metal ion
Aspect: biological process
Evidence codes: IEA electronic annotation

Genes annotated directly (2):
- ATP13A2 (ATPase 13A2): involved in, IEA
- LRRK2 (leucine rich repeat kinase 2): involved in, IEA
